GO term: dendritic cell homeostasis
Species: Mus musculus
Database: Gene Ontology annotations
Description: The process of regulating the proliferation and elimination of dendritic cells such that the total number of dendritic cells within a whole or part of an organism is stable over time in the absence of an outside stimulus.
Identifier: GO:0036145
Parent terms: is a leukocyte homeostasis
Aspect: biological process
Evidence codes: IMP mutant phenotype

Genes annotated directly (3):
- Flt3 (FMS-like tyrosine kinase 3): acts upstream of or within, IMP PMID:20457904
- Gpr183 (G protein-coupled receptor 183): involved in, IMP PMID:23502855; IMP PMID:23682316
- Mir142hg (Mir142 host gene (non-protein coding)): acts upstream of or within, IMP PMID:23212522
